# LDL Clearance R-HSA-8964038

Organism: Homo sapiens
Source: Enrichr library Reactome 2022
Set type: genes taking part in a curated pathway
Resource: https://reactome.org/download-data

Genes (18):
- SOAT1 (sterol O-acyltransferase 1)
- AP2M1 (adaptor related protein complex 2 subunit mu 1)
- PCSK9 (proprotein convertase subtilisin/kexin type 9)
- NPC2 (NPC intracellular cholesterol transporter 2)
- AP2A2 (adaptor related protein complex 2 subunit alpha 2)
- LDLR (low density lipoprotein receptor)
- APOB (apolipoprotein B)
- AP2S1 (adaptor related protein complex 2 subunit sigma 1)
- CLTA (clathrin light chain A)
- SCGB1D1 (secretoglobin family 1D member 1)
- CLTC (clathrin heavy chain)
- LSR (lipolysis stimulated lipoprotein receptor)
- NCEH1 (neutral cholesterol ester hydrolase 1)
- AP2B1 (adaptor related protein complex 2 subunit beta 1)
- CES3 (carboxylesterase 3)
- LDLRAP1 (low density lipoprotein receptor adaptor protein 1)
- AP2A1 (adaptor related protein complex 2 subunit alpha 1)
- SOAT2 (sterol O-acyltransferase 2)
